Organism: Mus musculus
Source: miEAA, miRTarBase mature

microRNAs (1):
mmu-miR-374c-5p

microRNA set: Gbp7
